Set: SNU-387
Species: Homo sapiens
Database: Harmonizome dataset Sanger Dependency Map Cancer Cell Line Proteomics
Description: cell line derived from Hepatocellular Carcinoma Tumour (Cell Model Passports, SIDM01180)
Link: https://cellmodelpassports.sanger.ac.uk/passports/SIDM01180
Set type: cell line
Association: gene-cell line associations by differential expression of genes across cell lines
Measurement: protein expression by mass spectrometry

Higher abundance (99):
ACBD3, ADD3, AIP, ARF4, ARFGEF3, ATP2B3, B2M, B4GAT1, CADM3, CASP8, CD58, CD81, CD99, CMTM6, COL6A3, COX16, CPT1A, CRELD1, CRTAP, DNM1P26, DOCK2, ECE1, EFEMP1, EPHX1, ERP44,
FAM117B, FAT1, GLIPR2, GNAI3, GNAQ, GOLT1B, H2AC3P, H6PD, HLA-A, HLA-C, IFITM3, IGF2R, KDM1B, KDM2A, LAMP2, LENG1, LIMS1, LMF2, LRRC59, LSS, MAGT1, MARCKS, MPZL1, MTFMT, MYH7,
MYL2, MYL6B, NDUFAF1, NFIC, NIPSNAP3A, NOTCH2, NPC2, NPTN, NRAS, P3H1, P4HA1, P4HA2, P4HB, PC, PDIA6, PLBD2, PLOD1, PLOD2, PPP6R1, PRNP, RAB15, RAB1B, RAB23, RAB32, RAB35,
RAB6A, RABGAP1, RALYL, RSU1, SLIT1, STAMBPL1, STT3B, SUN2, SUN5, SYPL1, TEX10, TGFBI, TMEM43, TMSB4Y, TMX4, TPM1, TXNDC15, TXNDC5, TXNIP, UBAP1, UGGT1, VAPA, VASN, ZKSCAN2

Lower abundance (98):
ABT1, ADK, AGO2, BMS1, BPGM, C12orf43, C19orf53, C5orf24, CBLL1, COL11A1, COL19A1, COPG2, CRB2, DCAF7, DCUN1D5, DDX28, DDX52, DHRS7B, DNAJB6, ECT2, EED, EP400, EPN2, FBXO3, FCF1,
FNBP4, GIPC2, GPATCH11, GPR45, GTF2A2, HGH1, HIF1AN, HMBS, IKBKG, INCENP, JUN, KATNB1, KIAA1143, KIF13B, KIF14, LAMA5, LOC101926989, LZTFL1, MED30, MICB, MIMS2, MIR513A1, MOCS3, NADSYN1, NDUFAF7,
NLRP1, NTMT1, NUDCD1, NUDT3, NUFIP1, NVL, OAS2, OSGEP, PCF11, PDCL, PDCL3, PHRF1, PIP4K2C, POLB, POLR1A, POLR1E, PPP1CC, PPP4R2, PREPL, PRKCD, PRMT3, PRMT5, PSPH, PUM3, PUS1,
RAVER1, RNF126, RPL38, RRAGA, SAMD1, SAP30, SDAD1, SEC16A, SIAE, SMYD3, SPESP1, TMEM98, TRAPPC12, TRIM27, TSLIG3B, TTC9C, UBA7, USF2, USP36, VAMP8, ZNF280C, ZNF292, ZNF512B
